# MP_ABNORMAL_VITELLINE_VASCULATURE_MORPHOLOGY

Organism: Mus musculus
Source: MSigDB 2026.2.Mm, Mammalian Phenotype Ontology

any structural anomaly of the vascular network that supplies the yolk sac

Members (233):
1700067K01Rik, 4933434E20Rik, Abi1, Acvrl1, Adam10, Adamts3, Adm, Aggf1, Aip, Aldh1a2, Alg10, Amot, Angpt1, Angptl6, Ankmy2, Apela, Aph1a, Arap3, Arnt, Asb2, Atg16l1, Atp11a, Atp1b1, Atp7a, B9d2,
Bcas3, Bmp10, Bmpr2, Braf, Capns1, Cbx6, Ccm2, Ccnf, Cd2bp2, Cdh2, Cdh5, Celf4, Cep20, Chst11, Chtop, Cmip, Cog6, Coro1c, Crb2, Crebbp, Crim1, Cripto, Csk, Ctbp2, Cubn,
Dicer1, Dlc1, Dll4, Dnaaf2, Dot1l, Efnb2, Elp1, Eng, Enpp2, Ep300, Epas1, Erbb2, Erf, Ets2, Etv2, Etv6, F2, F2r, F3, Faf2, Fbxw7, Fgfrl1, Fhod3, Flnc, Flt1,
Fn1, Fosl1, Foxf1, Foxo1, Furin, Fzd5, Gata1, Gata2, Gatad2a, Gcn1, Glmn, Gmeb2, Gna13, Got2, Gtf2ird1, Gxylt1, H13, Hacd2, Hand1, Has2, Hif1a, Hira, Hsd17b12, Hsd17b7, Hus1,
Ihh, Ilk, Ipo9, Itga5, Itgav, Itgb8, Jag1, Kat2a, Kat7, Kctd10, Kctd5, Kdm8, Kdr, Klf6, Lefty2, Lemd3, Lipt2, Map3k7, Mapk7, Mdh2, Mecom, Mecr, Mef2c, Mib1, Mlst8,
Morc2a, Mpi, Mrtfb, Mtap, Mycn, Myh9, Myl7, Myocd, Ncoa6, Ncstn, Nkapd1, Nkx2-5, Nog, Notch1, Npm1, Nrp1, Numb, Nxn, Osr1, Ovol2, Pabir1, Palb2, Pam, Parva, Paxip1,
Pdgfra, Pdzk1, Phgdh, Piezo1, Pigq, Pik3ca, Pkn2, Plpp3, Pofut1, Poglut1, Polb, Ppp3r1, Prdm6, Prmt7, Pros1, Prrc2b, Psph, Ptk2, Ptpn12, Ptprb, Ptprj, Qki, Rad9a, Raf1, Rala,
Ramp2, Rapgef2, Rasa1, Rasip1, Rb1cc1, Rev3l, Rgcc, Ripk3, Rnf7, Romo1, Rpgrip1l, Rpl38, Rspo3, Sass6, Senp1, Setd2, Setd5, Sfr1, Sh3pxd2a, Shc1, Slc20a1, Slc25a20, Slc30a9, Slc8a1, Smad5,
Smo, Sptbn1, Stk11, Supt20, Syna, Tal1, Tbx20, Tbx3, Tek, Tgfb1, Tgfbr1, Tgfbr2, Tjp1, Tmem100, Tmod1, Tonsl, Traf6, Trim45, Ubp1, Ubr4, Uggt1, Vcan, Vegfa, Wnk1, Xpnpep1,
Yap1, Zfp148, Zfp36l1, Zfp568, Zfpm1, Zmiz1, Zmym2, Zmynd11

Exact source: MP:0003229
